Parkinson's disease 23
Rattus norvegicus, Alliance of Genome Resources disease annotations

An early-onset Parkinson disease that has material basis in homozygous or compound heterozygous mutation in the VPS13C gene on chromosome 15q22.

Identifier: DOID:0060896
Synonyms: autosomal recessive early-onset Parkinson's disease 23; autosomal recessive early-onset Parkinson disease 23; PARK23; VPS13C-related condition
Parent terms: is a autosomal recessive disease; is a early-onset Parkinson's disease
Evidence codes: IEA electronic annotation

Associated genes (2):
- Vps13a (vacuolar protein sorting 13 homolog A): implicated via orthology, IEA based on VPS13 (Sce)
- Vps13c (vacuolar protein sorting 13 homolog C): implicated via orthology, IEA based on VPS13 (Sce), VPS13C (Hsa)
